Golgi cisterna membrane
Rattus norvegicus, Gene Ontology annotations

The lipid bilayer surrounding any of the thin, flattened compartments that form the central portion of the Golgi complex.

Identifier: GO:0032580
Synonyms: Golgi apparatus cisterna membrane; Golgi stack membrane
Parent terms: is a organelle membrane; part of Golgi cisterna
Child terms with annotated genes: Golgi cis cisterna membrane (4); Golgi medial cisterna membrane (1); Golgi trans cisterna membrane (2)
Aspect: cellular component
Evidence codes: IBA biological aspect of ancestor; IDA direct assay; IEA electronic annotation; ISO sequence orthology; ISS sequence or structural similarity

Genes annotated directly (9):
- Gphra (golgi pH regulator A): located in, ISO
- Bcap31 (B-cell receptor-associated protein 31): located in, IDA PMID:11042173
- Rab21 (RAB21, member RAS oncogene family): located in, IEA; ISO
- Atp2c1 (ATPase secretory pathway Ca2+ transporting 1): located in, ISS; IEA; ISO
- Golga2 (golgin A2): is active in, IBA | located in, IDA PMID:10769027; IDA PMID:9150144
- Tmem87b (transmembrane protein 87B): is active in, IBA
- Tmem87a (transmembrane protein 87A): is active in, IBA | located in, ISO
- Nucb1 (nucleobindin 1): located in, IDA PMID:9647645
- Tmem115 (transmembrane protein 115): is active in, IBA | located in, IEA; ISO

Genes annotated directly: located in, IEA (55):
- Fut2 (fucosyltransferase 2)
- Hace1 (HECT domain and ankyrin repeat containing, E3 ubiquitin protein ligase 1)
- Nsg1 (neuronal vesicle trafficking associated 1)
- Chsy1 (chondroitin sulfate synthase 1)
- Tmed3 (transmembrane p24 trafficking protein 3)
- Csgalnact2 (chondroitin sulfate N-acetylgalactosaminyltransferase 2)
- Pitpnm1 (phosphatidylinositol transfer protein, membrane-associated 1)
- Abo3 (histo-blood group ABO system transferase 3)
- Galnt1 (polypeptide N-acetylgalactosaminyltransferase 1)
- B4galt2 (beta-1,4-galactosyltransferase 2)
- Abo (ABO, alpha 1-3-N-acetylgalactosaminyltransferase and alpha 1-3-galactosyltransferase)
- Fut7 (fucosyltransferase 7)
- Golph3l (golgi phosphoprotein 3-like)
- St3gal4 (ST3 beta-galactoside alpha-2,3-sialyltransferase 4)
- Golim4 (golgi integral membrane protein 4)
- Glt6d3 (glycosyltransferase 6 domain containing 3)
- Ggta1 (glycoprotein alpha-galactosyltransferase 1)
- Csgalnact1 (chondroitin sulfate N-acetylgalactosaminyltransferase 1)
- St6gal2 (ST6 beta-galactoside alpha-2,6-sialyltransferase 2)
- Gal3st3 (galactose-3-O-sulfotransferase 3)
- B4galt6 (beta-1,4-galactosyltransferase 6)
- Fut4 (fucosyltransferase 4)
- Uxs1 (UDP-glucuronate decarboxylase 1)
- Mob4 (MOB family member 4, phocein)
- Mgat3 (beta-1,4-mannosyl-glycoprotein 4-beta-N-acetylglucosaminyltransferase)
- St6gal1 (ST6 beta-galactoside alpha-2,6-sialyltransferase 1)
- Galnt2 (polypeptide N-acetylgalactosaminyltransferase 2)
- Chpf2 (chondroitin polymerizing factor 2)
- Chsy3 (chondroitin sulfate synthase 3)
- B4galt7 (beta-1,4-galactosyltransferase 7)
- A3galt2 (alpha 1,3-galactosyltransferase 2)
- Sar1a (secretion associated, Ras related GTPase 1A)
- Gal3st4 (galactose-3-O-sulfotransferase 4)
- Sec1 (secretory blood group 1)
- St3gal1 (ST3 beta-galactoside alpha-2,3-sialyltransferase 1)
- Fut1 (fucosyltransferase 1)
- Cant1 (calcium activated nucleotidase 1)
- Nsg2 (neuronal vesicle trafficking associated 2)
- St3gal2 (ST3 beta-galactoside alpha-2,3-sialyltransferase 2)
- Chpf (chondroitin polymerizing factor)
- B4galt5 (beta-1,4-galactosyltransferase 5)
- Slc30a5 (solute carrier family 30 member 5)
- Tmed2 (transmembrane p24 trafficking protein 2)
- Scfd1 (sec1 family domain containing 1)
- Inpp5e (inositol polyphosphate-5-phosphatase E)
- Psenen (presenilin enhancer gamma secretase subunit)
- Golph3 (golgi phosphoprotein 3)
- B4galt3 (beta-1,4-galactosyltransferase 3)
- B4galt1 (beta-1,4-galactosyltransferase 1)
- Sort1 (sortilin 1)
- B4galnt4 (beta-1,4-N-acetyl-galactosaminyl transferase 4)
- B4galnt3 (beta-1,4-N-acetyl-galactosaminyl transferase 3)
- Sar1b (secretion associated, Ras related GTPase 1B)
- Fut8 (fucosyltransferase 8)
- St3gal3 (ST3 beta-galactoside alpha-2,3-sialyltransferase 3)

Further genes annotated to more specific terms (3):
Atl1, Sgms1, Slc30a7
